# response to interleukin-4

Organism: Homo sapiens
Source: Harmonizome dataset GO Biological Process Annotations 2025
Set type: biological process
Association: gene-biological process associations from curated gene annotations
Measurement: association by literature curation

Any process that results in a change in state or activity of a cell or an organism (in terms of movement, secretion, enzyme production, gene expression, etc.) as a result of an interleukin-4 stimulus. (Gene Ontology, GO_0070670)

Genes (10):
- GATA3 (GATA binding protein 3)
- CITED1 (Cbp/p300 interacting transactivator with ED-rich tail 1)
- DCSTAMP (dendrocyte expressed seven transmembrane protein)
- LEF1 (lymphoid enhancer binding factor 1)
- RUFY4 (RUN and FYVE domain containing 4)
- TCF7 (transcription factor 7)
- XBP1 (X-box binding protein 1)
- XCL1 (X-C motif chemokine ligand 1)
- SHPK (sedoheptulokinase)
- JAK3 (Janus kinase 3)

Link: http://amigo.geneontology.org/amigo/term/GO:0070670
